PMC3698521-supp Jem.20120812 JEM 20120812 sm.pdf-26-HOXB6 HOXB6
Homo sapiens, Enrichr library Rummagene transcription factors

Study: PMC3698521
Set type: gene sets mined from supplementary tables of open-access papers
Resource: https://rummagene.com/

Genes (35):
- APH1A (aph-1A gamma-secretase subunit)
- APOBEC3B (apolipoprotein B mRNA editing enzyme catalytic subunit 3B)
- APOBEC3D (apolipoprotein B mRNA editing enzyme catalytic subunit 3D)
- APOBEC3F (apolipoprotein B mRNA editing enzyme catalytic subunit 3F)
- APOBEC3G (apolipoprotein B mRNA editing enzyme catalytic subunit 3G)
- APOBEC3H (apolipoprotein B mRNA editing enzyme catalytic subunit 3H)
- BBS1 (Bardet-Biedl syndrome 1)
- BCCIP (BRCA2 and CDKN1A interacting protein)
- C1GALT1C1 (C1GALT1 specific chaperone 1)
- CHST12 (carbohydrate sulfotransferase 12)
- CLEC5A (C-type lectin domain containing 5A)
- CNIH2 (cornichon family AMPA receptor auxiliary protein 2)
- CSNK2B (casein kinase 2 beta)
- KIFAP3 (kinesin associated protein 3)
- LCN2 (lipocalin 2)
- MTA1 (metastasis associated 1)
- MYL6B (myosin light chain 6B)
- NDUFA13 (NADH:ubiquinone oxidoreductase subunit A13)
- PABIR3 (PABIR family member 3)
- PCGF3 (polycomb group ring finger 3)
- PCMTD1 (protein-L-isoaspartate (D-aspartate) O-methyltransferase domain containing 1)
- PGRMC1 (progesterone receptor membrane component 1)
- PRAF2 (PRA1 domain family member 2)
- PRKCA (protein kinase C alpha)
- RAB5C (RAB5C, member RAS oncogene family)
- RNF185 (ring finger protein 185)
- RPS23 (ribosomal protein S23)
- RUNDC1 (RUN domain containing 1)
- SAT1 (spermidine/spermine N1-acetyltransferase 1)
- SEC22A (SEC22 homolog A, vesicle trafficking protein)
- TPTE (transmembrane phosphatase with tensin homology)
- TPTE2 (transmembrane phosphoinositide 3-phosphatase and tensin homolog 2)
- TUBA1B (tubulin alpha 1b)
- WIPI1 (WD repeat domain, phosphoinositide interacting 1)
- ZBTB44 (zinc finger and BTB domain containing 44)
